Organism: Homo sapiens
Source: Harmonizome dataset HMDB Metabolites of Enzymes
Set type: metabolite
Association: protein-metabolite associations by manual literature curation
Measurement: association by literature curation

Genes (34):
CD36, APOA1, CPT1A, LIPF, PNLIPRP1, APOE, LIPC, MTTP, MOGAT1, DGAT1, APOA5, MOGAT3, APOC3, CETP, DGAT2, CEL, APOB, LIPG, SLC27A1, CES1, LIPE, PNLIP, PNLIPRP2, PNPLA4, APOA4,
PNPLA3, CPT2, MOGAT2, P4HB, MGLL, LIPA, CPT1B, PLB1, LPL

Set: TG(22:2(13Z,16Z)/18:1(11Z)/22:5(4Z,7Z,10Z,13Z,16Z))
Link: http://www.hmdb.ca/metabolites/HMDB54433
